Alanine and aspartate metabolism(Homo sapiens)
Homo sapiens, Harmonizome dataset WikiPathways Pathways 2014

Link: http://www.wikipathways.org/instance/WP106_r74147
Set type: pathway

Genes (12):
ABAT, AGXT, ASL, ASPA, ASS1, DARS1, GAD1, GAD2, GOT1, GOT2, GPT, PC
